Set: Acanthosis MP:0001874
Species: Mus musculus
Database: Enrichr library MGI Mammalian Phenotype Level 4 2024
Set type: genes associated with a phenotype
Resource: http://www.informatics.jax.org/

Genes (37):
Ahr B4galt1 Card14 Cdsn Ctsl Dsg4 Dsp Ercc2 Ercc3 Fgfr2 Gsdma Hr Il22 Itgb2 Krt1 Krt10 Krt2 Krt9 Lamc2 Mta2 Nfkbia Nfkbiz Pkp3 Pnpla1 Relb
Scd1 Sharpin Snap29 Spink5 St14 Stat6 Svep1 Tmem79 TP63 Tuft1 Uros Xpa
